# cell surface

Organism: Mus musculus
Source: miEAA, miRPathDB GO Cellular component mature

microRNAs (10):
- mmu-miR-1224-5p
- mmu-miR-3058-5p
- mmu-miR-1904
- mmu-miR-122-5p
- mmu-miR-409-3p
- mmu-miR-673-3p
- mmu-miR-544-3p
- mmu-miR-3074-1-3p
- mmu-miR-486b-5p
- mmu-miR-1968-5p
